# protein-lysine-acetyltransferase activity

Organism: Escherichia coli K-12
Source: Gene Ontology annotations
Aspect: molecular function
Evidence codes: EXP inferred from experiment; IBA biological aspect of ancestor; IDA direct assay; IEA electronic annotation; IMP mutant phenotype

Catalysis of the reaction: L-lysyl-[protein] + acetyl-CoA = N6-acetyl-L-lysyl-[protein] + CoA + H+.

Genes annotated directly (5):
- patZ (peptidyl-lysine N-acetyltransferase): enables, IMP PMID:21696463; IDA PMID:21981926; EXP PMID:26251518; EXP PMID:26847092; 5 more
- phnO (aminoalkylphosphonate N-acetyltransferase): enables, IDA PMID:30352934; IEA
- rimI (protein N-acetyltransferase RimI): enables, IDA PMID:30352934; IEA
- yiaC (peptidyl-lysine N-acetyltransferase YiaC): enables, IDA PMID:30352934; IBA; IEA
- yjaB (peptidyl-lysine N-acetyltransferase YjaB): enables, IDA PMID:30352934; IBA; IEA

Identifier: GO:0061733
Synonyms: peptide-lysine-acetyltransferase activity; peptide-lysine-N-acetylase activity; peptide-lysine-N-acetyltransferase activity; protein acetylase activity; protein acetyltransferase activity; protein-lysine-N-acetylase activity
Parent terms: is a protein N-acetyltransferase activity
